RARG (retinoic acid receptor gamma)
Homo sapiens, ChEA3, GTEx co-expression library

Content: the 300 genes whose expression follows the factor's most closely across GTEx samples

Co-expressed genes (300):
PKP3, EVPL, TMEM79, GJB5, JUP, BNIPL, LYPD3, IL20RB, TRIM29, GPR87, LAD1, PLEKHN1, NECTIN4, EPHX3, ALDH3B2, SACK1C, CARD14, CAPNS2, PARD6G, CCDC120, SULT2B1, NCCRP1, ZNF750, CERS3, SACK1G,
GLTP, PKP1, GRHL1, RHOV, NECTIN1, PGLYRP3, RAB38, PPP1R13L, SACK1H, RAPGEFL1, RAB25, C6orf132, SERPINB5, SDC1, SH3GL1, IQANK1, GJB3, KLK11, LY6D, PROM2, BICD2, SLURP1, LINC02560, PTK6, PERP,
IRF6, GRHL3, FOXN1, SCEL, HES2, TFAP2A, CWH43, TP63, ADGRF4, TINCR, DSC3, DAPL1, SPPL3, KLF5, TP53AIP1, IL36R, C19orf33, SLC39A2, TFAP2C, REEP4, SOX15, NIPAL1, TUFT1, ZBTB7C, IGSF3,
KLK8, TACSTD2, HNRNPA1P33, SEMA3F, TMEM40, EPS8L1, TMPRSS13, SACK1B, RDH12, CRYBG2, DEGS2, TPRG1, ANKRD35, STK24, EPHB3, GRHL2, PHLDB3, IPPK, SFN, IL18, NMU, KLK7, CTNNBIP1, TMEM254, MIR205HG,
CLTB, DSP, ARHGEF5, GSDMC, ESRP1, SBSN, RDH13, KRT80, KLC3, KRT5, CYP4F22, SLC61A1, INKA1, AHNAK2, EPHA1, TLCD3A, SDR9C7, PPL, PGLYRP4, KLF8, RNF225, WNT7B, PLD2, EFNA4, ARHGEF19,
CLCA2, LINC00640, C15orf62, ZDHHC5, CDCP1, IL36RN, GPR157, VAV3, HS3ST6, SDR42E1, EIF6, PLA2G3, MAB21L4, CRYBG1, CAPN1, KCNK7, LGALS7, RPS6KB2, RCC2, CLIC3, ACER1, LINC02178, EFNA3, GIPC1, ETV3,
RASSF10, NIPAL4, SGPL1, TGM5, IVL, COL17A1, S100A16, RHBDL2, EXPH5, TMEM154, IRX4, AQP3, ADGRF2P, CALML3, CBLC, MAL2, CELSR1, CPA4, EVPLL, TMEM184A, HR, RAET1E, HOPX, RNF39, SDR16C5,
POF1B, S100A14, SPINT1, TPRXL, DMKN, CDC42BPG, TTC22, RNF222, AMMECR1, LINC00958, GAN, OVOL1, FAM110A, GID8, SCRIB, ERBB2, CENPP, AJUBA, PTPN13, KLF3, TMEM134, ZNF185, IFFO2, ALS2CL, LTB4R2,
INAVA, USH1G, NKPD1, CD164L2, GGT6, DGKA, LY6G6C, RELCH, KLK5, MYCL, ABCA12, RIPK4, VANGL2, TMPRSS11F, PLA2G4F, RAB11A, SP6, CDCA4, GNA15, MLIP-IT1, MPZL3, DUSP7, SYT8, ARF6, TENT5B,
KCTD11, CHMP4C, WFDC21P, N4BP3, COL7A1, EDAR, EDDM13, XKRX, GAL3ST4, SOWAHC, DSG1, SLC25A43, KDF1, CAMSAP3, TTLL12, POU2F3, KRTDAP, RNH1, TBC1D10A, FAM135A, CCDC137, THEM5, TET3, UNC93A, GSTP1,
ELOVL1, PRRG4, ABTB3, DEGS1, WNT4, TCHP, SACK1F, ENDOU, STAP2, BAIAP2, FZD10, IL36B, BPIFC, GRB7, LTB4R, LYPD5, GJB4, WFDC5, ACVR2A, KRT15, SLC35F2, LIPM, ZBTB7B, ALOX12B, RNF227,
ALOXE3, NIPAL2, SERPINB8, TMEM45A, SERPINA12, IL20RA, DLK2, SLC10A6, MARK2, CLDN1, RALBP1, SPTLC3, VSIG10L, TRIM16, TMPRSS11GP, METRNL, SRD5A1, MAPK13, EPHA2, CYP27C1, ATP6V1C2, C1orf116, OVOL1-AS1, PLA2G4E, ESRP2
